Organism: Mus musculus
Source: Mouse Genome Informatics, Mammalian Phenotype annotations of single-gene genotypes

Genes whose perturbation gives this phenotype (2):
- Edn1 (endothelin 1): Edn1<tm1Utj>/Edn1<tm1Utj> PMID:7615798
- Ednra (endothelin receptor type A): Ednra<tm1Ywa>/Ednra<tm1Ywa> PMID:9449664

Further genes annotated to more specific terms (52):
- Chd7 (chromodomain helicase DNA binding protein 7)
- Brd2 (bromodomain containing 2)
- Tfap2a (transcription factor AP-2, alpha)
- Ccdc39 (coiled-coil domain containing 39)
- b2b972Clo
- Kif7 (kinesin family member 7)
- Del(16Dgcr2-Hira)1Rak
- Atmin (ATM interactor)
- b2b1249Clo
- Cyp2c23 (cytochrome P450, family 2, subfamily c, polypeptide 23)
- b2b2101Clo
- Tbx1 (T-box 1)
- Dynll1 (dynein light chain LC8-type 1)
- Nprl3 (nitrogen permease regulator-like 3)
- Ltbp1 (latent transforming growth factor beta binding protein 1)
- b2b386.2Clo
- Mrtfb (myocardin related transcription factor B)
- Kat6a (K(lysine) acetyltransferase 6A)
- Tgfb2 (transforming growth factor, beta 2)
- Flna (filamin, alpha)
- Bmpr2 (bone morphogenetic protein receptor type 2)
- Eya1 (EYA transcriptional coactivator and phosphatase 1)
- Hoxa1 (homeobox A1)
- Ermp1 (endoplasmic reticulum metallopeptidase 1)
- b2b977Clo
- Ripply3 (ripply transcriptional repressor 3)
- Ece1 (endothelin converting enzyme 1)
- Dnah5 (dynein, axonemal, heavy chain 5)
- b2b2966Clo
- Crkl (Crk like proto-oncogene, adaptor protein)
- Sema3c (sema domain, immunoglobulin domain (Ig), short basic domain, secreted, (semaphorin) 3C)
- Lama5 (laminin, alpha 5)
- Gbx2 (gastrulation brain homeobox 2)
- b2b1163Clo
- Ndst1 (N-deacetylase/N-sulfotransferase (heparan glucosaminyl) 1)
- Tab1 (TGF-beta activated kinase 1/MAP3K7 binding protein 1)
- Matr3 (matrin 3)
- Gata3 (GATA binding protein 3)
- Cited2 (Cbp/p300-interacting transactivator, with Glu/Asp-rich carboxy-terminal domain, 2)
- b2b2025Clo
- Tmem67 (transmembrane protein 67)
- Foxc1 (forkhead box C1)
- b2b1298Clo
- Smg9 (SMG9 nonsense mediated mRNA decay factor)
- Vegfa (vascular endothelial growth factor A)
- Zic3 (zinc finger protein of the cerebellum 3)
- Pax9 (paired box 9)
- Mecom (MDS1 and EVI1 complex locus)
- Ssr2 (signal sequence receptor, beta)
- Foxc2 (forkhead box C2)
- Drc1 (dynein regulatory complex subunit 1)
- Dnah11 (dynein, axonemal, heavy chain 11)

Phenotype: interrupted aorta
complete discontinuation or blockage in the aorta
Identifier: MP:0010544
Parent terms: is a abnormal aorta morphology
Child terms with annotated genes: interrupted aortic arch (52)
